posterior outer longitudinal muscle right
Caenorhabditis elegans, WormBase anatomy annotations

Posterior outer longitudinal male muscle

Identifier: WBbt:0003786
Parent terms: is a outer logitudinal muscle

Genes expressed here (1):
- unc-45 (UNC-45/Cro1/She4 central domain-containing protein): WBPaper00003891
